Organism: Mus musculus
Source: Gene Ontology annotations
Aspect: cellular component
Evidence codes: IBA biological aspect of ancestor; IDA direct assay; IEA electronic annotation; ISO sequence orthology

Genes annotated directly (2):
- Cdk2: part of, IDA PMID:7739547; IEA; ISO
- Ccne2: part of, IDA PMID:7739547; IBA; ISO

GO term: cyclin E2-CDK2 complex
A protein complex consisting of cyclin E2 and cyclin-dependent kinase 2 (CDK2). Cyclins are characterized by periodicity in protein abundance throughout the cell cycle. Cyclin-dependent kinases represent a family of serine/threonine protein kinases that become active upon binding to a cyclin regulatory partner.
Identifier: GO:0097135
Parent terms: is a cyclin-dependent protein kinase holoenzyme complex
